Organism: Dictyostelium discoideum
Source: Gene Ontology annotations
Aspect: biological process
Evidence codes: IMP mutant phenotype

Genes annotated directly (5):
- cnbA (CaM-dependent protein phosphatase, regulatory subunit): acts upstream of or within, IMP PMID:16512895
- DDB_G0283453 (hypothetical protein): involved in, IMP PMID:22864416
- dimA (hypothetical protein): involved in, IMP PMID:16410410
- dimB (hypothetical protein): involved in, IMP PMID:16396914
- gtaG (GATA zinc finger domain-containing protein 7): acts upstream of or within, IMP PMID:26962009

GO term: positive regulation of sorocarp stalk cell differentiation
Any process that activates or increases the frequency, rate or extent of sorocarp stalk cell differentiation. An example of this process is found in Dictyostelium discoideum.
Identifier: GO:0031287
Synonyms: positive regulation of stalk cell differentiation; up regulation of stalk cell differentiation; up-regulation of stalk cell differentiation; upregulation of stalk cell differentiation
Parent terms: is a regulation of sorocarp stalk cell differentiation; is a positive regulation of response to nutrient levels; is a positive regulation of cell differentiation; is a positive regulation of spore-bearing organ development
Regulates: positively regulates sorocarp stalk cell differentiation
